Organism: Homo sapiens
Source: Enrichr library CellMarker 2024
Set type: marker genes of a cell type
Resource: http://bio-bigdata.hrbmu.edu.cn/CellMarker/

Genes (10):
- CD69 (CD69 molecule)
- CD8A (CD8 subunit alpha)
- CD8B (CD8 subunit beta)
- GZMA (granzyme A)
- GZMB (granzyme B)
- GZMH (granzyme H)
- GZMK (granzyme K)
- IFNG (interferon gamma)
- KLRF1 (killer cell lectin like receptor F1)
- TIGIT (T cell immunoreceptor with Ig and ITIM domains)

Gene list: KLRF+ Natural Killer Cell Bile Duct Human
